cell volume homeostasis
Xenopus laevis, Gene Ontology annotations

Any process involved in maintaining the steady state of a cell's volume. The cell's volume refers to the three-dimensional space occupied by a cell.

Identifier: GO:0006884
Synonyms: regulation of cell volume
Parent terms: is a regulation of cell size; is a cellular homeostasis
Child terms with annotated genes: intracellular water homeostasis (2)
Aspect: biological process
Evidence codes: IEA electronic annotation; ISS sequence or structural similarity

Genes annotated directly (4):
- clns1a.L (chloride channel, nucleotide-sensitive, 1A L homeolog): acts upstream of or within, IEA
- clns1a.S (chloride channel, nucleotide-sensitive, 1A S homeolog): acts upstream of or within, IEA
- lrrc8e.L (leucine rich repeat containing 8 VRAC subunit E L homeolog): acts upstream of or within, ISS
- wnk3.S (WNK lysine deficient protein kinase 3 S homeolog): acts upstream of or within, IEA

Further genes annotated to more specific terms (2):
- aqp4.L (aquaporin 4 L homeolog)
- XB5993457.S (provisional ortholog of aquaporin 4 S homeolog)
